# eukaryotic translation elongation factor 1 complex (GO:0005853)

Organism: Homo sapiens
Source: miEAA, GO Annotations indirect mature

microRNAs (75):
hsa-miR-96-5p, hsa-miR-548m, hsa-miR-7150, hsa-miR-4457, hsa-miR-340-3p, hsa-miR-423-3p, hsa-miR-501-5p, hsa-miR-652-3p, hsa-miR-125b-5p, hsa-let-7b-5p, hsa-miR-92a-3p, hsa-miR-378a-3p, hsa-miR-6732-5p, hsa-miR-765, hsa-miR-5186, hsa-miR-421, hsa-miR-4784, hsa-miR-4482-3p, hsa-miR-570-5p, hsa-miR-497-5p, hsa-miR-15b-5p, hsa-miR-361-3p, hsa-miR-615-3p, hsa-miR-4776-3p, hsa-miR-324-3p,
hsa-miR-100-5p, hsa-miR-1207-5p, hsa-miR-221-3p, hsa-miR-25-3p, hsa-miR-4328, hsa-miR-4731-3p, hsa-miR-6840-3p, hsa-miR-26b-5p, hsa-miR-548ba, hsa-miR-665, hsa-miR-484, hsa-miR-125a-5p, hsa-miR-4801, hsa-miR-296-3p, hsa-miR-4659b-5p, hsa-miR-106b-5p, hsa-miR-4763-3p, hsa-miR-185-5p, hsa-miR-17-5p, hsa-miR-455-3p, hsa-miR-6888-5p, hsa-miR-197-3p, hsa-miR-7159-3p, hsa-miR-16-5p, hsa-miR-548ag,
hsa-miR-505-3p, hsa-miR-30e-5p, hsa-miR-6516-5p, hsa-miR-30c-5p, hsa-miR-26a-5p, hsa-miR-339-5p, hsa-miR-1226-3p, hsa-miR-93-3p, hsa-let-7g-5p, hsa-miR-4441, hsa-miR-93-5p, hsa-miR-186-5p, hsa-miR-30a-5p, hsa-miR-23b-3p, hsa-miR-4736, hsa-miR-548ai, hsa-miR-877-5p, hsa-miR-5590-5p, hsa-miR-3150b-3p, hsa-miR-1260b, hsa-miR-4659a-5p, hsa-miR-6499-3p, hsa-miR-149-5p, hsa-miR-24-3p, hsa-miR-18a-5p
